Therapeutic Target Database, clinical trial target

Drugs by highest clinical status
Phase 3: Plinabulin (stimulator)

Function: Catalyzes the exchange of eukaryotic initiation factor 2-bound GDP for GTP.
Synonyms: eIF-2B GDP-GTP exchange factor; Translation initiation factor eIF-2B; EIF2B
Gene: EIF2B1; EIF2B2
Target: Guanine nucleotide exchange factor (GNEF)
